Organism: Sus scrofa
Source: Gene Ontology annotations
Aspect: molecular function
Evidence codes: IBA biological aspect of ancestor; IEA electronic annotation

Genes annotated directly (3):
- APTX (aprataxin): enables, IBA
- PARP1 (poly(ADP-ribose) polymerase 1): enables, IEA
- XRCC1 (X-ray repair cross complementing 1): enables, IEA

GO term: single-strand break-containing DNA binding
Binding to damaged DNA containing single-strand breaks (SSBs).
Identifier: GO:1990165
Synonyms: single-strand break-containing damaged DNA binding; SSB-containing DNA binding
Parent terms: is a damaged DNA binding
